Organism: Bos taurus
Source: Gene Ontology annotations
Aspect: biological process
Evidence codes: IBA biological aspect of ancestor; IEA electronic annotation

Genes annotated directly (3):
- SPIRE2 (spire type actin nucleation factor 2): involved in, IEA
- ASPM (assembly factor for spindle microtubules): involved in, IBA
- SPIRE1 (spire type actin nucleation factor 1): involved in, IEA

Further genes annotated to more specific terms (4):
SKA1, MOS, SKA2, SKA3

GO term: establishment of meiotic spindle localization
The cell cycle process in which the directed movement of the meiotic spindle to a specific location in the cell occurs.
Identifier: GO:0051295
Synonyms: establishment of meiotic spindle localisation; meiotic spindle positioning; spindle positioning involved in meiotic cell cycle
Parent terms: is a establishment of spindle localization; is a meiotic cell cycle process
Child terms with annotated genes: establishment of meiotic spindle orientation (4)
